# Clara cells

Organism: Mus musculus
Source: PanglaoDB
Organ: Lungs
Germ layer: Endoderm

Canonical markers (24):
- Scgb1a1 (secretoglobin, family 1A, member 1)
- Ctse (cathepsin E)
- Ahr (aryl-hydrocarbon receptor)
- Syt2 (synaptotagmin II)
- Sftpd (surfactant associated protein D)
- Cyp4b1 (cytochrome P450, family 4, subfamily b, polypeptide 1)
- Sftpc (surfactant associated protein C)
- Sftpa1 (surfactant associated protein A1)
- Cyp2b10 (cytochrome P450, family 2, subfamily b, polypeptide 10)
- Scgb3a1 (secretoglobin, family 3A, member 1)
- Cyp2f2 (cytochrome P450, family 2, subfamily f, polypeptide 2)
- Cyp2e1 (cytochrome P450, family 2, subfamily e, polypeptide 1)
- Rab3d (RAB3D, member RAS oncogene family)
- Aldh1a1 (aldehyde dehydrogenase family 1, subfamily A1)
- Muc1 (mucin 1, transmembrane)
- Muc4 (mucin 4)
- Mmp28 (matrix metallopeptidase 28 (epilysin))
- Muc5b (mucin 5, subtype B, tracheobronchial)
- Ern1 (endoplasmic reticulum to nucleus signalling 1)
- Bpifa1 (BPI fold containing family A, member 1)
- Scgb3a2 (secretoglobin, family 3A, member 2)
- Carm1 (coactivator-associated arginine methyltransferase 1)
- Foxm1 (forkhead box M1)
- Lepr (leptin receptor)
